Organism: Homo sapiens
Source: miEAA, miRTarBase mature

microRNAs (7):
hsa-miR-1266-5p, hsa-miR-296-5p, hsa-miR-3934-3p, hsa-miR-4518, hsa-miR-4707-5p, hsa-miR-4772-5p, hsa-miR-6798-5p

microRNA set: SUSD2
